3' overhang single-stranded DNA endonuclease activity
Macaca mulatta, Gene Ontology annotations

Catalysis of the hydrolysis of ester linkages within 3' overhang single-stranded deoxyribonucleic acid by creating internal breaks.

Identifier: GO:1990599
Synonyms: 3' overhang single-stranded DNA endodeoxyribonuclease activity
Parent terms: is a single-stranded DNA endonuclease activity
Aspect: molecular function
Evidence codes: IBA biological aspect of ancestor; IEA electronic annotation

Genes annotated directly (5):
- ASTE1 (asteroid homolog 1): enables, IEA
- ERCC4 (ERCC excision repair 4, endonuclease catalytic subunit): contributes to, IBA; IEA
- ERCC1 (ERCC excision repair 1, endonuclease non-catalytic subunit): contributes to, IEA
- SND1 (staphylococcal nuclease and tudor domain containing 1): enables, IEA
- XRCC1 (X-ray repair cross complementing 1): contributes to, IEA
